glycerone kinase activity
Xenopus tropicalis, Gene Ontology annotations

Catalysis of the reaction: ATP + glycerone = ADP + glycerone phosphate + 2 H+.

Identifier: GO:0004371
Parent terms: is a kinase activity; is a phosphotransferase activity, alcohol group as acceptor
Aspect: molecular function
Evidence codes: IEA electronic annotation

Genes annotated directly (1):
- tkfc (triokinase/FMN cyclase): enables, IEA
